regulation of heart morphogenesis (GO:2000826)
Drosophila melanogaster, FlyEnrichr library GO Biological Process GeneRIF

Set type: genes linked to the term through PubMed papers that mention both

Genes (11):
aop, eve, Fmr1, hpo, Lkb1, mir-1, Mlc-c, mthl5, Nedd4, wts, yki
